# glucose homeostasis

Organism: Danio rerio
Source: ZFIN single-gene phenotypes, by affected structure or process
Aspect: biological process

Any process involved in the maintenance of an internal steady state of glucose within an organism or cell.

Genes whose perturbation gives this phenotype (20):
- aldh3a1 (aldehyde dehydrogenase 3 family, member A1): (disrupted) aldh3a1<zf3260/zf3260> ZDB-PUB-201002-181
- ankrd55 (ankyrin repeat domain 55): (disrupted) jh1Tg; jh2Tg + MO1-ankrd55 ZDB-PUB-160311-1
- fitm2 (fat storage inducing transmembrane protein 2): (disrupted) jh1Tg; jh2Tg + MO3-fitm2 ZDB-PUB-160311-1
- gcgra (glucagon receptor a): (process quality) gcgra<vu600/vu600> ZDB-PUB-151009-4
- gcgrb (glucagon receptor b): (process quality) gcgrb<vu601/vu601> ZDB-PUB-151009-4
- gckr (glucokinase regulator): (disrupted) jh1Tg; jh2Tg + MO1-gckr ZDB-PUB-160311-1
- hnf1a (HNF1 homeobox a): (disrupted) jh1Tg; jh2Tg + MO1-hnf1a ZDB-PUB-160311-1
- klhl42 (kelch like family member 42): (disrupted) jh1Tg; jh2Tg + MO1-klhl42 ZDB-PUB-160311-1
- lepa (leptin a): (decreased process quality) lepa<nz301/nz301> (AB) ZDB-PUB-220222-11
- lepb (leptin b): (decreased process quality) lepb<nz302/nz302> (AB) ZDB-PUB-220222-11
- lepr (leptin receptor): (decreased process quality) lepr<nz303/nz303> (AB) ZDB-PUB-220222-11
- mc4r (melanocortin 4 receptor): (decreased efficacy) mc4r<zf3069/zf3069> ZDB-PUB-170222-12
- notch2 (notch receptor 2): (disrupted) jh1Tg; jh2Tg + MO1-notch2 ZDB-PUB-160311-1
- pax4 (paired box 4): (disrupted) jh1Tg; jh2Tg + MO3-pax4 ZDB-PUB-160311-1
- pck1 (phosphoenolpyruvate carboxykinase 1 (soluble)): (process quality) AB + MO1-pck1 ZDB-PUB-150523-4
- pdx1 (pancreatic and duodenal homeobox 1): (decreased process quality) pdx1<uh10/uh10>; ml2Tg ZDB-PUB-200307-17; (decreased process quality) pdx1<uh10/uh10>; y1Tg ZDB-PUB-200307-17; (decreased process quality) pdx1<uh10/+>; y1Tg ZDB-PUB-200307-17; 1 more
- stk11 (serine/threonine kinase 11): (process quality) stk11<gd15Gt/gd15Gt> ZDB-PUB-160608-6
- tnksb (tankyrase, TRF1-interacting ankyrin-related ADP-ribose polymerase b): (process quality) WT + MO2-tnksb ZDB-PUB-150715-4
- vps51 (VPS51 subunit of GARP complex): (disrupted) vps51<p9emcf/p9emcf> ZDB-PUB-100910-33; (disrupted) vps51<p9emcf/+> ZDB-PUB-100910-33
- wfs1b (Wolfram syndrome 1b (wolframin)): (disrupted) jh1Tg; jh2Tg + MO1-wfs1b ZDB-PUB-160311-1

Further genes annotated to more specific terms (1):
- nr4a1 (nuclear receptor subfamily 4, group A, member 1)

Identifier: GO:0042593
Parent terms: is a carbohydrate homeostasis
Child terms with annotated genes: intracellular glucose homeostasis (1)
